Gene list: COLO704
Species: Homo sapiens
Database: Harmonizome dataset CCLE Cell Line Gene CNV Profiles
Set type: cell line
Association: gene-cell line associations by copy number variation of gene across cell lines
Measurement: copy number variation by microarray

High copy number (311):
SMAD4, TEX22, FLJ23867, LHX4-AS1, QSOX1, LHX4, ACBD6, TRHDE, ATP8B1, TMPRSS2, ZDHHC14, OR2T29, OR2T34, TMEM260, OTX2, OTX2-AS1, ZNF285, BCL11B, ANKRD20A4P, TMED5, CCDC18, BUB1, FAM163A, CEP350, TOR1AIP2,
TOR1AIP1, NPHS2, PEX11B, PIAS3, ANKRD35, TDRD5, UPK3B, FMN2, ITGA10, CRB1, ZBTB41, F13B, ASPM, ANGPTL1, LHX9, C1orf53, RGSL1, LINC00272, GLUL, TOR3A, FAM20B, TEDDM1, TEX35, MIR4424, C1orf220,
DENND1B, RALGPS2, ZNF648, RNASEL, LOC284648, RGS16, RGS8, TAF5L, URB2, ABCB10, NEK7, ABL2, OR2T11, MIR3121, RGS2, RGS13, RGS1, MAP10, NTPCR, KIAA1614, ACTA1, NUP133, DHX9, TSNAX, SPHAR,
STX6, LINC01699, MR1, IER5, DISC2, EGLN1, SERTAD4-AS1, UTP25, SIPA1L2, NPL, SERTAD4, G0S2, HSD11B1, MIR4260, SHCBP1L, MIR1278, HLX, GLRX2, SYT14, MTARC1, CACNA1E, RNF187, PTGS2, PLA2G4A, RAB4A,
MIR664A, SNORA36B, AURKAP1, RAB3GAP2, EXOC8, SPRTN, SNRPD2P2, LINC00582, MIR194-1, IARS2, MIR215, PLXNA2, DISP1, C1orf74, TRAF3IP3, IRF6, CAMK1G, LAMC2, LAMB3, C1orf115, RO60, UCHL5, H3-3A, LINC02817, DUSP5P1,
RHOU, DUSP10, EDEM3, H2BC26, H2AC25, MIR4666A, ARV1, TTC13, RGS18, CFHR5, RGS21, MIR1182, FAM89A, MIR4427, KCNK1, LAMC1, MAP3K21, LPGAT1, FSAF1, LOC149373, GNPAT, BRINP3, MARK1, KCNH1, CENPF,
ODR4, OCLM, BPNT1, PDC, MTARC2, SLC30A10, EPRS1, RNU5F-1, DYRK3, MAPKAPK2, IL10, IL20, IL19, MIR4742, CNIH3, OR2T10, TLR5, PGBD5, H3-4, GALNT2, TRIM17, CCDC185, SUSD4, TRIM11, ACBD3,
LOC148696, MIR29B2, MIR29C, LEFTY2, SDE2, WNT9A, MIR5008, IBA57, GUK1, PRSS38, GJC2, TMEM63A, ARF1, C1orf35, WNT3A, MRPL55, MIR3620, RD3, LINC00467, TRAF5, SLC30A1, NEK2, RCOR3, CAPN9, LOC100130093,
JMJD4, ZNF847P, SNAP47, CD34, RASAL2, CD55, IL24, MIXL1, FBXO28, ZNF678, NSL1, TATDN3, FLVCR1-DT, FLVCR1, VASH2, ANGEL2, TRIM67, XPR1, PRG4, TPR, IVNS1ABP, GS1-279B7.1, PCNX2, OCM2, FCMR,
YOD1, PFKFB2, C4BPB, C4BPA, FCAMR, PIGR, C1orf116, RASSF5, CR2, TAF1A, HHIPL2, C1orf21, CNIH4, WDR26, PSEN2, CR1L, TP53BP2, CAPN8, AGT, LYPLAL1, SRP9, MIR320B2, CD46, LEFTY1, PYCR2,
TSEN15, COLGALT2, COG2, DEGS1, SMG7, SMG7-AS1, NCF2, ARPC5, APOBEC4, KCTD3, C1orf198, CR1, MIR205HG, MIR205, CCSAP, STUM, RNF2, BRINP2, BATF3, NENF, RPS10P7, SNORA16B, GARIN4, LIN9, SLC35F3,
HMCN1, LBR, PARP1, NIBAN1, NMNAT2, COQ8A, MIR3122, INTS7, BROX, AIDA, MIA3, FAM177B, MIR4671, PAPPA2, MIR488, CDC42BPA, LINC00538, PROX1, CFHR2, LYPLAL1-AS1, PACC1, CAPN2, NVL, PTPN14, LOC730102,
RASAL2-AS1, TGFB2-AS1, RCSD1, GPATCH2, RPS6KC1, LOC440704, MPZL1, STYXL2, EIF2D, GPA33, MAEL

Low copy number (26):
- CELA3B (chymotrypsin like elastase 3B)
- LUZP1 (leucine zipper protein 1)
- MIR548AC (microRNA 548ac)
- TEX41 (testis expressed 41)
- ETS1 (ETS proto-oncogene 1, transcription factor)
- CRYZ (crystallin zeta)
- SRGAP2B (SLIT-ROBO Rho GTPase activating protein 2B)
- LOC100129345
- UMAD1 (UBAP1-MVB12-associated (UMA) domain containing 1)
- C10orf90 (chromosome 10 open reading frame 90)
- PPP1R14C (protein phosphatase 1 regulatory inhibitor subunit 14C)
- GBP3 (guanylate binding protein 3)
- LINC01128 (long independently transcribed non-coding RNA 1128)
- AKT3 (AKT serine/threonine kinase 3)
- CDH12 (cadherin 12)
- MMP23A (matrix metallopeptidase 23A (pseudogene))
- RPS17 (ribosomal protein S17)
- GOLGA6L9 (golgin A6 family like 9)
- HPSE2 (heparanase 2 (inactive))
- CDK11A (cyclin dependent kinase 11A)
- CDK11B (cyclin dependent kinase 11B)
- SLC35E2A (solute carrier family 35 member E2A (pseudogene))
- CELA3A (chymotrypsin like elastase 3A)
- MYT1 (myelin transcription factor 1)
- BEND3P3 (BEN domain containing 3 pseudogene 3)
- DIAPH3 (diaphanous related formin 3)
